Organism: Mus musculus
Source: MSigDB 2026.2.Mm, Mammalian Phenotype Ontology

Members (8):
- Gabra5 (gamma-aminobutyric acid type A receptor subunit alpha 5)
- Gabrb2 (gamma-aminobutyric acid type A receptor subunit beta 2)
- Gabrb3 (GABRB3, gamma-aminobutyric acid type A receptor subunit beta 3)
- Grid1 (glutamate receptor, ionotropic, delta 1)
- Ldhb (lactate dehydrogenase B)
- Otos (otospiralin)
- Slc12a2 (solute carrier family 12, member 2)
- Slc4a7 (solute carrier family 4, sodium bicarbonate cotransporter, member 7)

Gene list: MP_ABNORMAL_TYPE_IV_SPIRAL_LIGAMENT_FIBROCYTES
any structural anomaly of type IV spiral ligament fibrocytes found in the triangular space inferior to the basilar crest
Exact source: MP:0004296
